Ureteric Bud Development (GO:0001657)
Homo sapiens, Enrichr library GO Biological Process 2026

Set type: genes annotated to a Gene Ontology biological process
Resource: http://www.geneontology.org/

Genes (20):
BMP2 BMP4 BMP7 CER1 FGFR2 FOXC1 FOXJ1 GPC3 LHX1 NPNT OSR1 PAX8 PKD2 ROBO2 SALL1 SIX1 SLIT2 TCF21 WNT11 WT1
